Organism: Mus musculus
Source: miEAA, miRTarBase mature

microRNAs (1):
mmu-miR-34b-5p

microRNA set: BC055324
